Organism: Pseudomonas aeruginosa PAO1
Source: Gene Ontology annotations
Aspect: molecular function
Evidence codes: IEA electronic annotation

Genes annotated directly (1):
- thiC (thiamine biosynthesis protein ThiC): enables, IEA

Further genes annotated to more specific terms (59):
- aceA
- arnA (bifunctional UDP-glucuronic acid decarboxylase/UDP-4-amino-4-deoxy-L-arabinose formyltransferase)
- aruI (hypothetical protein)
- coaC (bifunctional phosphopantothenoylcysteine decarboxylase/phosphopantothenate synthase)
- cobC (threonine-phosphate decarboxylase)
- cobD (cobalamin biosynthesis protein CobD)
- fda (fructose-1,6-bisphosphate aldolase)
- folB (dihydroneopterin aldolase)
- folX (D-erythro-7,8-dihydroneopterin triphosphate 2'-epimerase)
- gcl (glyoxylate carboligase)
- hemE (uroporphyrinogen decarboxylase)
- hisF2 (imidazole glycerol phosphate synthase subunit HisF)
- ldcA (lysine-specific pyridoxal 5'-phosphate-dependent carboxylase LdcA)
- liuE
- ltaE
- lysA (diaminopimelate decarboxylase)
- mdcD (malonate decarboxylase subunit beta)
- mdlC (benzoylformate decarboxylase)
- moaA1 (molybdenum cofactor biosynthesis protein A)
- moaA2 (cyclic pyranopterin monophosphate synthase)
- PA0254 (hypothetical protein)
- PA0902 (hypothetical protein)
- PA1346 (hypothetical protein)
- PA1516 (hypothetical protein)
- PA1772 (ribonuclease activity regulator protein RraA)
- PA2666 (6-carboxytetrahydropterin synthase QueD)
- PA3131 (aldolase)
- PA3181 (2-dehydro-3-deoxy-phosphogluconate aldolase)
- PA3471 (NAD-dependent malic enzyme)
- PA3613 (hypothetical protein)
- PA4019 (aromatic acid decarboxylase)
- PA4121 (hypothetical protein)
- PA4122 (hypothetical protein)
- PA4128 (2,4-dihydroxyhept-2-ene-1,7-dioic acid aldolase)
- PA4773 (hypothetical protein)
- PA4872 (hypothetical protein)
- PA5237 (3-octaprenyl-4-hydroxybenzoate carboxy-lyase)
- PA5357 (hypothetical protein)
- PA5435 (pyruvate carboxylase subunit B)
- pabC
- panD (aspartate alpha-decarboxylase)
- pcaC (4-carboxymuconolactone decarboxylase)
- pckA (phosphoenolpyruvate carboxykinase)
- phnA (anthranilate synthase component I)
- phnB (anthranilate synthase component II)
- phr (deoxyribodipyrimidine photolyase)
- phzE1 (phenazine biosynthesis protein PhzE)
- ppc (phosphoenolpyruvate carboxylase)
- prpB
- psd (phosphatidylserine decarboxylase)
- purK (5-(carboxyamino)imidazole ribonucleotide synthase)
- pyrF (orotidine 5'-phosphate decarboxylase)
- ribB (3,4-dihydroxy-2-butanone-4-phosphate synthase)
- speA
- speC (ornithine decarboxylase)
- speD (S-adenosylmethionine decarboxylase)
- trpC (indole-3-glycerol phosphate synthase)
- trpE (anthranilate synthase component I)
- trpG (anthranilate synthase component II)

GO term: carbon-carbon lyase activity
Catalysis of the cleavage of C-C bonds by other means than by hydrolysis or oxidation, or conversely adding a group to a double bond.
Identifier: GO:0016830
Parent terms: is a lyase activity
Child terms with annotated genes: DNA photolyase activity (1); 3,4-dihydroxy-2-butanone-4-phosphate synthase activity (1); carboxy-lyase activity (34); aldehyde-lyase activity (10); oxo-acid-lyase activity (15); GTP 3',8'-cyclase activity (2); phosphomethylpyrimidine synthase activity (1)
